Gene set: NUDIX hydrolase domain
Species: Caenorhabditis elegans
Database: WormEnrichr library InterPro Domains 2019
Set type: genes whose proteins contain a domain or belong to a family

Genes (9):
- dcap-2 (m7GpppN-mRNA hydrolase dcap-2)
- ndx-1 (Putative nudix hydrolase 1)
- ndx-2 (Putative nudix hydrolase 2)
- ndx-3 (Nudix hydrolase 3)
- ndx-4 (Bis(5'-nucleosyl)-tetraphosphatase)
- ndx-6 (Putative nudix hydrolase 6)
- ndx-7 (Putative nudix hydrolase 7)
- ndx-8 (Peroxisomal coenzyme A diphosphatase ndx-8)
- ndx-9 (NAD(+) diphosphatase;NAD-capped RNA hydrolase ndx-9)
